# Senior-Loken syndrome 1

Organism: Rattus norvegicus
Source: Alliance of Genome Resources disease annotations
Evidence codes: IEA electronic annotation

A Senior-Loken syndrome that has material basis in homozygous mutation in the NPHP1 gene on chromosome 2q13.

Associated genes (1):
- Nphp1 (nephrocystin 1): implicated via orthology, IEA based on NPHP1 (Hsa)

Identifier: DOID:0061277
Synonyms: SLSN1
Parent terms: is a Senior-Loken syndrome
